Organism: Homo sapiens
Source: Human Phenotype Ontology gene annotations

Genes with this phenotype in their diseases (4):
- ATP2A2 (ATPase sarcoplasmic/endoplasmic reticulum Ca2+ transporting 2): Darier disease (ORPHA:218, frequent); Darier disease (OMIM:124200)
- PTCH1 (patched 1): Monosomy 9q22.3 syndrome (ORPHA:77301, very frequent); Gorlin syndrome (ORPHA:377, very frequent); basal cell nevus syndrome 1 (OMIM:109400)
- PTCH2 (patched 2): Gorlin syndrome (ORPHA:377, very frequent)
- SUFU (SUFU negative regulator of hedgehog signaling): Gorlin syndrome (ORPHA:377, very frequent); basal cell nevus syndrome 2 (OMIM:620343, 2/2)

Phenotype: Plantar pits
The presence of multiple pits (small, pinpoint-large indentations on the surface of the skin) located on the skin of sole of foot.
Identifier: HP:0010612
Parent terms: is a Skin pit; is a Abnormality of the plantar skin of foot
